Organism: Mus musculus
Source: Mouse Genome Informatics, Mammalian Phenotype annotations of single-gene genotypes

Genes whose perturbation gives this phenotype (37):
- Ambra1: Ambra1<Gt(pGT1.8geo)1Fcec>/Ambra1<Gt(pGT1.8geo)1Fcec> PMID:17589504
- Ap5z1 (adaptor-related protein complex 5, zeta 1 subunit): Ap5z1<tm1(KOMP)Wtsi>/Ap5z1<tm1(KOMP)Wtsi> PMID:30930081
- Arfip2 (ARF interacting protein 2): Arfip2<tm1d(EUCOMM)Wtsi>/Arfip2<tm1d(EUCOMM)Wtsi> PMID:38247505
- Armc3 (armadillo repeat containing 3): Armc3<em1Lukf>/Armc3<em1Lukf> PMID:34428398
- Atg16l1: Atg16l1<tm1Aki>/Atg16l1<tm1Aki> PMID:18849965; Atg16l1<Gt(BC0122)Wtsi>/Atg16l1<Gt(BC0122)Wtsi> PMID:18849966; Atg16l1<Gt(XR0164)Wtsi>/Atg16l1<Gt(XR0164)Wtsi> PMID:18849966; 1 more
- Atg4b: Atg4b<Gt(A029E06)Wrst>/Atg4b<Gt(A029E06)Wrst> PMID:20577052
- Atg4c: Atg4c<tm1Otin>/Atg4c<tm1Otin> PMID:17442669
- Atg9a: Atg9a<tm1Aki>/Atg9a<tm1Aki> PMID:19926846
- Atp13a2 (ATPase type 13A2): Atp13a2<tm1.2Wtd>/Atp13a2<tm1.2Wtd> PMID:25855184
- Atp6v0a1 (ATPase, H+ transporting, lysosomal V0 subunit A1): Atp6v0a1<em2Hisa>/Atp6v0a1<em2Hisa> PMID:33833240
- Atpaf1 (ATP synthase mitochondrial F1 complex assembly factor 1): Atpaf1<em1Cya>/Atpaf1<em1Cya> PMID:34375736
- Becn1: Becn1<tm1Blev>/Becn1<+> PMID:14638851; Becn1<tm1Htz>/Becn1<tm1Htz> PMID:14657337
- Becn2 (beclin 2): Becn2<tm1.1Blev>/Becn2<tm1.1Blev> PMID:23954414; Becn2<tm1.1Blev>/Becn2<+> PMID:23954414
- Chchd2 (coiled-coil-helix-coiled-coil-helix domain containing 2): Chchd2<tm1Noha>/Chchd2<tm1Noha> PMID:33631794
- Coxfa4l3 (cytochrome c oxidase associated subunit FA4L3): AA467197<em1Nyam>/AA467197<em1Nyam> PMID:38296961
- Ct55 (cancer/testis antigen 55): Ct55<em2Xdzg>/Y PMID:36481789
- Epg5: Epg5<tm1Ygz>/Epg5<tm1Ygz> PMID:27715390
- Fndc5 (fibronectin type III domain containing 5): Fndc5<em21Gpt>/Fndc5<em21Gpt> PMID:27504012
- Fyco1 (FYVE and coiled-coil domain containing 1): Fyco1<tm1.2Arte>/Fyco1<tm1.2Arte> PMID:35343376
- Hprt1 (hypoxanthine phosphoribosyltransferase 1): Hprt1<tm2(CAG-Ppp1r3c)Jjg>/? PMID:24452334
- Hspb8 (heat shock protein family B (small) member 8): Hspb8<tm1Vti>/Hspb8<tm1Vti> PMID:28780615
- Impg2 (interphotoreceptor matrix proteoglycan 2): Impg2<em1Xjz>/Impg2<em1Xjz> PMID:32242237
- Lamp2 (lysosomal-associated membrane protein 2): Lamp2<tm1Psa>/Lamp2<tm1Psa> PMID:28526246
- Laptm4b (lysosomal-associated protein transmembrane 4B): Laptm4b<em1Huty>/Laptm4b<em1Huty> PMID:32693673
- Mtm1 (X-linked myotubular myopathy gene 1): Mtm1<Gt(OST290577)Lex>/Y PMID:23109424
- Nek9 (NIMA (never in mitosis gene a)-related expressed kinase 9): Nek9<em1Nmz>/Nek9<em1Nmz> PMID:34078910
- Nhlrc1 (NHL repeat containing 1): Nhlrc1<tm1(KOMP)Vlcg>/Nhlrc1<tm1(KOMP)Vlcg> PMID:24452334
- Nrbf2 (nuclear receptor binding factor 2): Nrbf2<Gt(Ayu21-W143)Imeg>/Nrbf2<Gt(Ayu21-W143)Imeg> PMID:24849286
- Optn (optineurin): Optn<em1Hyua>/Optn<em1Hyua> PMID:33723228
- Pfn3 (profilin 3): Pfn3<em1Hsc>/Pfn3<em1Hsc> PMID:34869336; Pfn3<em2Hsc>/Pfn3<em2Hsc> PMID:34869336; Pfn3<em3Hsc>/Pfn3<em3Hsc> PMID:34869336
- Pfn4 (profilin family, member 4): Pfn4<em1Hsc>/Pfn4<em1Hsc> PMID:35950913; Pfn4<em2Hsc>/Pfn4<em2Hsc> PMID:35950913
- Ppargc1a (peroxisome proliferative activated receptor, gamma, coactivator 1 alpha): Ppargc1a<tm1Brsp>/Ppargc1a<+> PMID:29925537
- Sh3glb2 (SH3-domain GRB2-like endophilin B2): Sh3glb2<Gt(OST224737)Lex>/Sh3glb2<Gt(OST224737)Lex> PMID:28455444
- Tecpr2 (tectonin beta-propeller repeat containing 2): Tecpr2<em1Wei>/Tecpr2<em1Wei> PMID:33218264
- Tmem106b (transmembrane protein 106B): Tmem106b<em1Damme>/Tmem106b<em1Damme> PMID:32160553
- Tmem41b (transmembrane protein 41B): Tmem41b<em1Cya>/Tmem41b<+> PMID:34871328
- Ubap1 (ubiquitin-associated protein 1): Ubap1<em1Yta>/Ubap1<+> PMID:35962060

Phenotype: impaired autophagy
impairment of the catabolic process involving the degradation of a cell's own components through the lysosomal machinery
Identifier: MP:0030940
Synonyms: decreased autophagy; impaired autophagocytosis; reduced autophagy
Parent terms: is a abnormal autophagy
